# HIVEP3 (HIVEP zinc finger 3)

Organism: Homo sapiens
Source: RegNetwork

Targets (4):
- FHL1 (four and a half LIM domains 1)
- TNFRSF1B (TNF receptor superfamily member 1B)
- TRAF1 (TNF receptor associated factor 1)
- TRAF2 (TNF receptor associated factor 2)
